Highly expressed in Erythroblast derived
Rattus norvegicus, miEAA, Cellular miRNAome Highly expressed mature

microRNAs (5):
- rno-miR-146b-5p
- rno-miR-181a-5p
- rno-miR-191a-5p
- rno-miR-486
- rno-miR-92a-3p
